PD217835
Homo sapiens, Probes & Drugs

Targets (4):
- KMT2A (lysine methyltransferase 2A): biochemical pActivity 4.6
- MEN1 (menin 1): biochemical pActivity 4.6
- PARP2 (poly(ADP-ribose) polymerase 2): biochemical pActivity 6.0
- PARP1 (poly(ADP-ribose) polymerase 1): biochemical pActivity 7.17
